congenital disorder of glycosylation Id
Rattus norvegicus, Alliance of Genome Resources disease annotations

A congenital disorder of glycosylation I that is characterized by severe neurologic involvement associated with dysmorphism and visual impairment and has material basis in homozygous or compound heterozygous mutation in the ALG3 gene on chromosome 3q27.

Identifier: DOID:0080556
Synonyms: ALG3-CONGENITAL DISORDER OF GLYCOSYLATION; ALG3-RELATED CONDITION; carbohydrate-deficient glycoprotein syndrome, type 4; CARBOHYDRATE-DEFICIENT GLYCOPROTEIN SYNDROME, TYPE IV; CDG1D; CDG Id
Parent terms: is a congenital disorder of glycosylation type I; is a autosomal recessive disease
Evidence codes: IEA electronic annotation

Associated genes (1):
- Alg3 (ALG3, alpha-1,3- mannosyltransferase): implicated via orthology, IEA based on ALG3 (Hsa), ALG3 (Sce)
